# actin filament capping

Organism: Homo sapiens
Source: miEAA, miRPathDB GO Biological process mature

microRNAs (3):
hsa-miR-145-5p, hsa-miR-331-3p, hsa-miR-34a-5p
